Organism: Homo sapiens
Source: Alliance of Genome Resources disease annotations
Evidence codes: IAGP association of genotype and phenotype; IEP expression pattern

Associated genes (6):
- CXCL8 (C-X-C motif chemokine ligand 8): implicated, IAGP PMID:31522447
- IL32 (interleukin 32): marker, IEP PMID:24633341
- JAK2 (Janus kinase 2): marker, IEP PMID:24718681
- MIR146A (microRNA 146a): marker, IEP PMID:30535468
- MIR375 (microRNA 375): marker, IEP PMID:24718681
- TREM1 (triggering receptor expressed on myeloid cells 1): marker, IEP PMID:18321350

Disease: bacterial gastritis
A gastritis that involves inflammation of the stomach lining caused by bacteria. The disease has symptom abdominal pain, has symptom indigestion, has symptom ulcer formation, has symptom abdominal bloating, has symptom nausea and has symptom vomiting.
Identifier: DOID:4033
Parent terms: is a bacterial infectious disease; is a gastritis
